cell differentiation in spinal cord
Homo sapiens, Harmonizome dataset GO Biological Process Annotations

The process in which relatively unspecialized cells acquire specialized structural and/or functional features that characterize the cells of the spinal cord. Differentiation includes the processes involved in commitment of a cell to a specific fate. (Gene Ontology, GO_0021515)

Link: http://amigo.geneontology.org/amigo/term/GO:0021515
Set type: biological process
Association: gene-biological process associations from curated gene annotations
Measurement: association by literature curation

Genes (40):
- ABT1 (activator of basal transcription 1)
- ASCL1 (achaete-scute family bHLH transcription factor 1)
- CACNA1A (calcium voltage-gated channel subunit alpha1 A)
- CLN8 (CLN8 transmembrane ER and ERGIC protein)
- DICER1 (dicer 1, ribonuclease III)
- DRAXIN (dorsal inhibitory axon guidance protein)
- DYNC2H1 (dynein cytoplasmic 2 heavy chain 1)
- GATA2 (GATA binding protein 2)
- GBX1 (gastrulation brain homeobox 1)
- GDF7 (growth differentiation factor 7)
- GDPD5 (glycerophosphodiester phosphodiesterase domain containing 5)
- GIGYF2 (GRB10 interacting GYF protein 2)
- GSX1 (GS homeobox 1)
- GSX2 (GS homeobox 2)
- IFT172 (intraflagellar transport 172)
- ISL1 (ISL LIM homeobox 1)
- ISL2 (ISL LIM homeobox 2)
- LBX1 (ladybird homeobox 1)
- LHX1 (LIM homeobox 1)
- LHX3 (LIM homeobox 3)
- LHX4 (LIM homeobox 4)
- LHX5 (LIM homeobox 5)
- LMO4 (LIM domain only 4)
- MDGA1 (MAM domain containing glycosylphosphatidylinositol anchor 1)
- MDGA2 (MAM domain containing glycosylphosphatidylinositol anchor 2)
- NKX2-2 (NK2 homeobox 2)
- NOTCH1 (notch receptor 1)
- OLIG2 (oligodendrocyte transcription factor 2)
- PAX3 (paired box 3)
- PAX7 (paired box 7)
- PHOX2A (paired like homeobox 2A)
- PTCH1 (patched 1)
- SHH (sonic hedgehog signaling molecule)
- SOX4 (SRY-box transcription factor 4)
- TAL1 (TAL bHLH transcription factor 1, erythroid differentiation factor)
- TBX20 (T-box transcription factor 20)
- TCTN1 (tectonic family member 1)
- WNT1 (Wnt family member 1)
- WNT3A (Wnt family member 3A)
- ZC4H2 (zinc finger C4H2-type containing)
